Organism: Canis lupus familiaris
Source: Gene Ontology annotations
Aspect: biological process
Evidence codes: IEA electronic annotation

Genes annotated directly (1):
- APELA: involved in, IEA

GO term: apelin receptor signaling pathway
A G protein-coupled receptor signaling pathway initiated by apelin binding to its receptor on the surface of a target cell, and ending with the regulation of a downstream cellular process.
Identifier: GO:0060183
Synonyms: apelin receptor signalling pathway
Parent terms: is a G protein-coupled receptor signaling pathway
